# lung cancer cell

Organism: Homo sapiens
Source: Harmonizome dataset TISSUES Curated Tissue Protein Expression Evidence Scores
Set type: tissue
Association: protein-tissue associations by integrating evidence from manual literature curation
Measurement: association by literature curation

Cancer cell of the major organ of respiration the lung. (BRENDA Tissue and Enzyme Source Ontology, BTO_0000551)

Genes (139):
EPCAM ATAD1 CXCL8 SLC3A2 DCUN1D1 LGALS8 CEACAM6 ANKFY1 ZNF695 KIF16B TMPO GRSF1 GADD45B LRP1B SAT2 SSRP1 PGBD5 CCT6A FXYD3 KRT6B HYAL1 KLHL21 CDH1 HNRNPK PKM
G3BP2 RTN1 HTR1A KRT6A RTN2 CD99 CACNA1D CENPBD1P ITPA LIMK1 AVP PCSK7 GUF1 NUDT6 KIF14 HOXB7 CRELD2 ATP6V1F EXOSC2 RBX1 CCDC167 MS4A3 RTCB XPA MYD88
MEF2B TMEM222 TWF2 NRAS UQCC6 APEX2 TRPM6 SUPT16H ASH1L RNF135 IL15 UBC RPL36 SLC35B2 PLAUR HDX ATRIP RBBP5 TP53I3 KMT2A FOS RPL32 FGFBP2 AVPR1B CBFA2T3
SCRIB EIF3J NMNAT2 CRMP1 TRAPPC2 HRAS AKIRIN2 NAALAD2 NUP98 YTHDF3 EIF3M RPS27A SKIC3 MVP CACNA1A ATAD3A TRPT1 DCLRE1C RARG HAUS3 FUBP3 HILPDA GET4 CYBC1 JUP
TP53 YTHDF2 STK38L RPL19 AVPR2 EMC8 UBA52 UBB TRAF3IP3 HUNK SNAPIN STC1 FERMT2 TPD52 TNFRSF11B CTC1 RCN2 SMOX ATP5F1A FAM76B PSMC5 ZG16B RPA1 CCT5 RBBP6
HDHD2 RIOK1 FGFBP1 RPL36AL KRAS MPP1 SLK C2CD5 PRRC2B MAP1LC3B TARS1 FBXL15 C14orf93 KRT6C
